# HIST1H2AJ

Organism: Homo sapiens
Source: Harmonizome dataset NURSA Protein-Protein Interactions
Set type: interacting protein
Association: protein-protein associations by co-occurrence of proteins in complexes recovered using IP-MS
Measurement: protein complex by immuno-precipitation followed by mass spectrometry

histone cluster 1, H2aj. Histones are basic nuclear proteins that are responsible for the nucleosome structure of the chromosomal fiber in eukaryotes. Two molecules of each of the four core histones (H2A, H2B, H3, and H4) form an octamer, around which approximately 146 bp of DNA is wrapped in repeating units, called nucleosomes. The linker histone, H1, interacts with linker DNA between nucleosomes and functions in the compaction of chromatin into higher order structures. This gene is intronless and encodes a member of the histone H2A family. Transcripts from this gene lack polyA tails but instead contain a palindromic termination element. This gene is found in the small histone gene cluster on chromosome 6p22-p21.3. [provided by RefSeq, Jul 2008] (NCBI Entrez Gene Database, 8331)

Genes (7):
H2BC3 ZBTB11 CFAP61 PICK1 SERPINA10 NFYA BRCC3

Link: http://www.ncbi.nlm.nih.gov/gene/8331
